Organism: Homo sapiens
Source: Enrichr library ARCHS4 TFs Coexp
Set type: genes whose expression correlates most with the named gene across public RNA-seq samples
Resource: http://amp.pharm.mssm.edu/archs4

Genes (299):
ELAVL3, SV2A, RUSC2, ATCAY, SPTBN2, INSM1, RP11-563H6.1, NUMBL, CLIP3, CASKIN1, CERS1, INA, RUNDC3A, BRSK1, SEPTIN5, GS1-393G12.13, ZNF48, ADGRB2, NEFL, PSD2, SEZ6L2, KIF5A, PTGIS, TUB, NCS1,
SNPH, ARHGEF9, CACNG7, CALY, RIMS3, CDK5R1, TAGLN3, PCSK1N, CSNK1E, CHST1, POMT2, PRRC2B, GLRA3, GREB1L, CELF5, ARHGAP35, ATP1A3, GPRIN1, UBE2E2, CACNA1H, STXBP1, GPC1, CTNNA2, FEZ1, RP11-44D5.1,
PTMS, GRIK5, ZNF532, MAPT, OLFM1, LRRC7, KCNQ2, ZNF358, BRSK2, GTF2IRD1, ADAMTS7, LRP8, ANKS1B, MAST1, LHFPL4, DCLK1, NCAM1, GNB1, TMEM178B, ASTN1, ATP9A, FGF23, TTC3, STMN3, ARHGEF25,
SYNGR3, NREP, SHC3, SCRT1, MAPK8IP1, HOMEZ, KIF1B, CTC-448F2.6, BMERB1, PPP2R5B, CAMKV, CADM3, SHISA7, ATN1, ENHO, B4GALNT4, SDC3, DUSP8, POU3F3, NACAD, RCOR2, PLPPR3, MAP6, DCTN1, CELSR3,
EVI5L, PRRT2, ARHGDIG, ARHGEF4, CLIP2, SLC8A2, KIF1A, MATCAP1, FAM163B, MAP2, JPH4, LMNTD2, APBB1, RIMS4, ZNF423, LPAL2, NGRN, CADM4, GNAO1, ZNF618, UNC13A, KCNH8, ARHGAP21, RGMA, CDK5R2,
KRT18P4, RPS6KL1, ANKRD13B, HLA-V, CORO2B, PIP5K1C, DPY19L2P4, SLIT1, TUBB2A, NAV1, DLG4, CRMP1, DLGAP3, FAM219A, LMTK3, APLP1, AGAP2, PODXL2, ARHGEF7, DNM1, RTL8C, KLC1, APC2, MSANTD3, CTIF,
NPTXR, GPC2, NMNAT2, HPCA, TUBB3, RMDN2, TBC1D16, RP3-403A15.5, B3GAT1, NYAP1, USP42, TFAP2B, ARHGAP33, SCAMP5, CA11, GOLGA6L17P, NFASC, SYT11, MEGF8, SHC2, ZSCAN18, L1CAM, PIANP, SLITRK1, KLHL2P1,
AFDN, P3H3, SBK1, VANGL2, CNTNAP1, DBN1, MPP2, SYP, FAM131B, GNAS, PDZD4, PPFIA3, CHD5, PTPRN2, ARNT2, NCAN, PACS2, KIF3C, DCLK2, MAPK8IP2, CIBAR1, CRACD, DLGAP4, RAB3A, IGLON5,
APBA2, TTBK1, CDH4, GPSM1, DPYSL3, CALM3, TMEM121B, NDRG4, C14orf132, SULT4A1, OLFM2, CBARP, TMEM59L, WASF1, NPDC1, DIRAS1, STMN4, NPIPA3, SAMD14, CELF3, KIF5C, PTK7, PCSK4, ADGRL1, ADAM11,
MGAT5B, DPYSL4, DISP3, MEX3B, RBFOX3, ANKRD20A9P, SMARCD3, PALM, GDAP1L1, GAL3ST4, IRX2, AGAP1, GDI1, ADAMTSL2, TMEM198, FAM171A2, HRH3, DCHS1, NLGN2, HABP4, MAPRE3, NRXN2, PAFAH1B1, NSG2, TUBA1A,
ENO2, PTPRS, C22orf42, CNIH2, ZIC1, SRRM4, REEP2, CACNG4, UCHL1, CASTOR3P, PIP4K2B, SORCS2, SEPTIN3, DPYSL5, LLGL1, ASPNAT, EPB41L1, MGAT3, FAM168A, NRN1, PRR36, ZNF197, MARCKSL1, MAGED4B, FSCN1,
CACNB3, EFS, TMEM132A, TUBB2B, SLC22A17, CNTFR, CCDC136, CELSR2, LRRC4B, ENC1, GALNT17, ZRSR2, RBFOX2, MAPK11, KCNJ4, CTNND2, PCBP4, PSD, JPH3, PTOV1, CTXN1, RAB6B, SYNGAP1, LINGO1

Set: MEIS3 human tf ARCHS4 coexpression
